essential fructosuria
Homo sapiens, Rat Genome Database disease ontology annotations

A carbohydrate metabolic disorder characterized by elevated fructose levels in the blood and urine following ingestion of fructose and related sugars that has material basis in homozygous or compound heterozygous mutation in KHK on chromosome 2p23.3.

Identifier: DOID:0111680
Synonyms: Essential benign fructosuria; fructokinase deficiency; Fructosuria; Hepatic fructokinase deficiency; Ketohexokinase deficiency
Parent terms: is a autosomal recessive disease; is a Fructose Metabolism, Inborn Errors
Evidence codes: EXP inferred from experiment; IAGP association of genotype and phenotype; ISO sequence orthology

Genes annotated directly (1):
- KHK (ketohexokinase): EXP from CTD PMID:18035330; IAGP from ClinVar; IAGP from OMIM; 3 more
